Organism: Homo sapiens
Source: ChEA3 tissue library, hematopoietic
Content: genes co-expressed with the factor in samples of this tissue

Co-expressed genes (300):
ATP6V0CP2, AC007899.3, NFYA, RP11-709A23.2, PNPT1P2, NBR2, RP11-281P11.1, ZNF506, RP11-156P1.2, RPS10P21, IGHV5-78, PPIHP1, RPL23AP51, RP11-367O10.1, ZNF689, TINF2, TRMO, RPL5P24, TSC1, GOT2P3, SUPT3H, TMTC4, GTF3AP2, BOLA2P2, UBE2B,
RP11-972P1.8, AC007562.1, RPS26P43, RP11-498M14.1, FLRT2, ZNF430, NPM1P29, CTD-2525I3.8, F2, PHB1P21, RBPMS2P1, HMHB1, CALHM5, RP11-1017G21.3, ENKUR, SLC35F5, C1QL1P1, PLEKHH2, RP11-277I20.3, DIS3L2, SYNJ2BP, NSRP1P1, PTCHD1, RP11-255H23.2, ZNF554,
ZNF603P, SPRY3, RP11-350G24.2, USP9Y, YBX3P1, DIPK2B, ATP5MGL, DDHD1, NFE2L2, ZNF830, ASB3, XKR5, GSTO2, EMC9, RP11-402P6.5, XIAP, CTC-559E9.6, GAB1, TRIM60P9Y, CFAP107, KB-1907C4.2, NAB1, C8G, CH17-78J1.1, YBX3,
ADAMTSL3, RP11-109F19.1, XXBAC-BCX105D18.9, RP13-577H12.3, AP000867.14, PTP4A1P5, RP11-782E2.2, RP3-340B19.5, BRWD1P3, CDCA4P2, CTD-3216D2.4, RP11-165D20.1, AGPAT4, BTF3L4P4, RP11-774G5.1, RP11-49G2.4, RP11-574E24.3, OR4C10P, RP11-381O7.3, MTND1P31, PIN1P1, RP11-46D6.5, RP11-698E18.1, ABCA9, IL38,
FGFR2, BCAS1, ZNF736P3Y, MFN1, MAGEB5, RP11-450H5.3, RP11-298E10.1, RP11-434J24.3, FAM151A, AP006288.1, SRP54, AC117947.1, KRT18P17, RP11-629O4.1, EPHA5, RPL21P38, GAS2L1P2, RP3-419C19.3, RP11-571E6.4, RP5-1000K24.2, HSPE1P20, GAPDHP36, GPR171, RP11-485O14.1, RP11-358L22.2,
APBA1, RP11-465K4.4, RBM28, GPR139, CC2D1A, MTCO3P44, ZFP42, DOCK8-AS1, LL22NC03-84E4.13, AKAP3, CAPN10, RP11-599B13.6, TBX5, RAD51B, RP11-455G16.1, RP11-318G8.2, FRK, RP11-167N4.5, RP11-290H9.2, RBP7, OR13H1, PNLIPRP3, RAP1BP3, RP11-95I19.2, RP5-1099C19.2,
VN1R65P, ZSWIM5, CUBN, RUBCN, OR1D3P, RP11-187E13.3, MTND3P5, RAB9BP1, EFCAB3, RP11-638O6.1, NEK4P2, PRAMEF5, SLC35G5, RP4-800G7.3, RARRES2P8, RP3-416J7.1, AC092580.1, RP4-590F24.1, RP11-722G7.1, DUXAP11, SLC5A11, RNF121, CHST12, UBTFL8, RP11-18O11.2,
RP11-408E5.8, CLPTM1LP1, RP11-629B11.4, ZCWPW2, RP11-318I4.2, ZFP69, MC3R, ZNF123P, RNF19BPY, CD320, RPUSD1, SFR1, ZNHIT3, RBBP4, OFD1P8Y, LGALS14, HTR1F, AP000563.2, PBX1, BICRA, CTD-2007F2.1, POU2AF1, NOPCHAP1, SHISAL2A, IL16,
SPIRE2, DRC8, BTF3P6, AC103564.6, SETP17, ZNF471, STOML1, AP3S2, NAV3, DPH6, RP3-406C18.2, MAP3K7CL, HDAC6, STAP2, AC069257.6, CTC-431G16.3, GRAMD4P8, RP11-570L14.1, RARRES2P6, STK31, PRAMEF15, DLG2, NLRP2, TSPY20P, RP11-347C12.1,
TLCD2, HIPK1, RP3-492P14.2, OR10V3P, PON3, RP11-26C10.1, SBSPON, RP11-87O11.1, SERBP1P4, DHRS2, OR1AB1P, RNF138P2, TMEM71, IARS2P1, CYP46A1, RP11-606M12.1, SNAPC3, CYP4F62P, CALML3, RP1-249C1.1, APOL4, RP11-95J11.1, FASLG, SOX13, OFD1P15Y,
SLC44A3-AS1, DNAH17, RP11-402K9.1, CYP4F11, VSX1, TTC7B, CADPS, NF1, CTD-2515C13.1, LILRA5, OR5AZ1P, H2BC16P, LDLRAD4, AL353662.1, RP11-536C10.3, NKPD1, FAM228B, SLC44A5, RP11-40F6.1, DUX4L4, ZNF429, AKIP1, TSPY6P, ADAMTS16, ADGRF5P2,
ARL5AP3, ZBTB20, ZNF670-ZNF695, CDY5P, CDY9P, CAPS, HAMP, CCDC30, PDE11A, HMGN1P6, RP11-57A19.4, RP11-640I15.2, NALCN, NPTX1, C3orf18, EIF4A2P5, ST8SIA3, CCDC90B, RP11-91I11.1, TRIM41, ARHGAP28, AKR1B10P2, MYLK, SLC22A25, ZNF264

Transcription factor: ZNF474 (zinc finger protein 474)
